Organism: Macaca mulatta
Source: Gene Ontology annotations
Aspect: biological process
Evidence codes: IBA biological aspect of ancestor; IEA electronic annotation

Genes annotated directly (2):
- SRCIN1 (SRC kinase signaling inhibitor 1): involved in, IBA; IEA
- ARHGAP44 (Rho GTPase activating protein 44): involved in, IBA; IEA

Genes annotated directly: involved in, IEA (6):
- CDK5 (cyclin dependent kinase 5)
- CDK5R1 (cyclin dependent kinase 5 regulatory subunit 1)
- EPHA4 (EPH receptor A4)
- LRRK2 (leucine rich repeat kinase 2)
- PPFIA2 (PTPRF interacting protein alpha 2)
- SHANK3 (SH3 and multiple ankyrin repeat domains 3)

Genes annotated directly: involved in, IBA (5):
SIPA1L1, TANC2, LZTS3, ARHGAP33, ARHGAP32

Further genes annotated to more specific terms (10):
DBN1 NLGN1 PAFAH1B1 RELN CUX2 CAPRIN2 NGEF CAPRIN1 GPRASP3 EFNA1

GO term: regulation of dendritic spine morphogenesis
Any process that modulates the rate, frequency, or extent of dendritic spine morphogenesis, the process in which the anatomical structures of a dendritic spine are generated and organized. A dendritic spine is a protrusion from a dendrite and a specialized subcellular compartment involved in synaptic transmission.
Identifier: GO:0061001
Parent terms: is a regulation of neuron projection development; is a regulation of anatomical structure morphogenesis; is a regulation of postsynapse organization
Regulates: regulates dendritic spine morphogenesis
Child terms with annotated genes: negative regulation of dendritic spine morphogenesis (3); positive regulation of dendritic spine morphogenesis (7)
